# Endometrial cancer

Organism: Homo sapiens
Source: miEAA, KEGG mature

microRNAs (1420):
hsa-let-7a-3p, hsa-let-7a-5p, hsa-let-7b-3p, hsa-let-7b-5p, hsa-let-7c-3p, hsa-let-7c-5p, hsa-let-7d-5p, hsa-let-7e-5p, hsa-let-7f-1-3p, hsa-let-7f-2-3p, hsa-let-7f-5p, hsa-let-7g-5p, hsa-let-7i-5p, hsa-miR-1-3p, hsa-miR-1-5p, hsa-miR-100-3p, hsa-miR-100-5p, hsa-miR-101-3p, hsa-miR-103a-3p, hsa-miR-103b, hsa-miR-105-5p, hsa-miR-106a-3p, hsa-miR-106a-5p, hsa-miR-106b-3p, hsa-miR-106b-5p,
hsa-miR-107, hsa-miR-10a-5p, hsa-miR-10b-5p, hsa-miR-1178-3p, hsa-miR-1179, hsa-miR-1183, hsa-miR-1185-1-3p, hsa-miR-1185-2-3p, hsa-miR-1193, hsa-miR-1197, hsa-miR-1199-3p, hsa-miR-1200, hsa-miR-1202, hsa-miR-1207-3p, hsa-miR-1207-5p, hsa-miR-122-5p, hsa-miR-1225-3p, hsa-miR-1226-3p, hsa-miR-1227-3p, hsa-miR-1228-3p, hsa-miR-1229-3p, hsa-miR-122b-3p, hsa-miR-122b-5p, hsa-miR-1233-3p, hsa-miR-1233-5p,
hsa-miR-1234-3p, hsa-miR-1237-5p, hsa-miR-124-3p, hsa-miR-124-5p, hsa-miR-1243, hsa-miR-1244, hsa-miR-1245b-3p, hsa-miR-1246, hsa-miR-1247-3p, hsa-miR-1248, hsa-miR-1249-5p, hsa-miR-1250-3p, hsa-miR-1253, hsa-miR-1255a, hsa-miR-1255b-5p, hsa-miR-1257, hsa-miR-125a-3p, hsa-miR-125a-5p, hsa-miR-125b-1-3p, hsa-miR-125b-5p, hsa-miR-126-3p, hsa-miR-126-5p, hsa-miR-1260b, hsa-miR-1264, hsa-miR-1268a,
hsa-miR-1268b, hsa-miR-1271-5p, hsa-miR-1272, hsa-miR-1273h-5p, hsa-miR-1275, hsa-miR-1276, hsa-miR-1277-5p, hsa-miR-128-3p, hsa-miR-1281, hsa-miR-1285-3p, hsa-miR-1287-5p, hsa-miR-1288-3p, hsa-miR-129-1-3p, hsa-miR-129-2-3p, hsa-miR-129-5p, hsa-miR-1293, hsa-miR-1294, hsa-miR-1295b-3p, hsa-miR-1295b-5p, hsa-miR-1296-3p, hsa-miR-1296-5p, hsa-miR-1297, hsa-miR-1298-5p, hsa-miR-1299, hsa-miR-1303,
hsa-miR-1304-5p, hsa-miR-1305, hsa-miR-1307-3p, hsa-miR-130a-3p, hsa-miR-130a-5p, hsa-miR-130b-3p, hsa-miR-130b-5p, hsa-miR-132-3p, hsa-miR-1323, hsa-miR-133a-3p, hsa-miR-133a-5p, hsa-miR-133b, hsa-miR-134-5p, hsa-miR-1343-3p, hsa-miR-1343-5p, hsa-miR-135a-5p, hsa-miR-135b-3p, hsa-miR-135b-5p, hsa-miR-137-3p, hsa-miR-138-5p, hsa-miR-139-5p, hsa-miR-141-3p, hsa-miR-142-3p, hsa-miR-142-5p, hsa-miR-143-3p,
hsa-miR-143-5p, hsa-miR-144-3p, hsa-miR-145-3p, hsa-miR-145-5p, hsa-miR-146a-3p, hsa-miR-146a-5p, hsa-miR-146b-5p, hsa-miR-1470, hsa-miR-147a, hsa-miR-148a-3p, hsa-miR-148a-5p, hsa-miR-148b-3p, hsa-miR-148b-5p, hsa-miR-149-3p, hsa-miR-149-5p, hsa-miR-150-3p, hsa-miR-150-5p, hsa-miR-151a-5p, hsa-miR-151b, hsa-miR-152-3p, hsa-miR-153-3p, hsa-miR-1537-5p, hsa-miR-154-3p, hsa-miR-155-3p, hsa-miR-155-5p,
hsa-miR-1587, hsa-miR-15a-3p, hsa-miR-15a-5p, hsa-miR-15b-5p, hsa-miR-16-1-3p, hsa-miR-16-2-3p, hsa-miR-16-5p, hsa-miR-17-3p, hsa-miR-17-5p, hsa-miR-181a-5p, hsa-miR-181b-2-3p, hsa-miR-181b-3p, hsa-miR-181b-5p, hsa-miR-181c-5p, hsa-miR-181d-5p, hsa-miR-182-5p, hsa-miR-1825, hsa-miR-1827, hsa-miR-183-3p, hsa-miR-183-5p, hsa-miR-184, hsa-miR-185-3p, hsa-miR-185-5p, hsa-miR-186-5p, hsa-miR-188-5p,
hsa-miR-18a-3p, hsa-miR-18a-5p, hsa-miR-18b-3p, hsa-miR-18b-5p, hsa-miR-1908-3p, hsa-miR-1908-5p, hsa-miR-1909-3p, hsa-miR-190a-3p, hsa-miR-190b-5p, hsa-miR-191-5p, hsa-miR-1910-3p, hsa-miR-1910-5p, hsa-miR-1911-3p, hsa-miR-1912-3p, hsa-miR-1913, hsa-miR-1914-3p, hsa-miR-1915-5p, hsa-miR-192-3p, hsa-miR-192-5p, hsa-miR-193a-3p, hsa-miR-193a-5p, hsa-miR-193b-3p, hsa-miR-193b-5p, hsa-miR-194-3p, hsa-miR-195-3p,
hsa-miR-195-5p, hsa-miR-196a-3p, hsa-miR-196a-5p, hsa-miR-196b-3p, hsa-miR-196b-5p, hsa-miR-197-3p, hsa-miR-1972, hsa-miR-1976, hsa-miR-198, hsa-miR-199a-3p, hsa-miR-199a-5p, hsa-miR-199b-5p, hsa-miR-19a-3p, hsa-miR-19b-1-5p, hsa-miR-19b-2-5p, hsa-miR-19b-3p, hsa-miR-200a-3p, hsa-miR-200a-5p, hsa-miR-200b-3p, hsa-miR-200c-3p, hsa-miR-200c-5p, hsa-miR-202-3p, hsa-miR-203a-3p, hsa-miR-203a-5p, hsa-miR-203b-5p,
hsa-miR-204-3p, hsa-miR-204-5p, hsa-miR-205-5p, hsa-miR-2054, hsa-miR-206, hsa-miR-208a-3p, hsa-miR-208b-3p, hsa-miR-20a-3p, hsa-miR-20a-5p, hsa-miR-20b-3p, hsa-miR-20b-5p, hsa-miR-21-3p, hsa-miR-21-5p, hsa-miR-210-3p, hsa-miR-211-3p, hsa-miR-211-5p, hsa-miR-2110, hsa-miR-2113, hsa-miR-2115-5p, hsa-miR-2116-3p, hsa-miR-2116-5p, hsa-miR-2117, hsa-miR-212-3p, hsa-miR-214-3p, hsa-miR-214-5p,
hsa-miR-215-5p, hsa-miR-216a-3p, hsa-miR-216a-5p, hsa-miR-216b-3p, hsa-miR-216b-5p, hsa-miR-217-5p, hsa-miR-218-1-3p, hsa-miR-218-5p, hsa-miR-219a-5p, hsa-miR-219b-3p, hsa-miR-22-3p, hsa-miR-22-5p, hsa-miR-221-3p, hsa-miR-221-5p, hsa-miR-222-3p, hsa-miR-223-3p, hsa-miR-223-5p, hsa-miR-224-3p, hsa-miR-224-5p, hsa-miR-2276-3p, hsa-miR-2277-3p, hsa-miR-2278, hsa-miR-2355-5p, hsa-miR-2392, hsa-miR-23a-3p,
hsa-miR-23a-5p, hsa-miR-23b-3p, hsa-miR-23b-5p, hsa-miR-24-3p, hsa-miR-2467-3p, hsa-miR-2467-5p, hsa-miR-25-3p, hsa-miR-25-5p, hsa-miR-2681-5p, hsa-miR-2682-5p, hsa-miR-26a-1-3p, hsa-miR-26a-2-3p, hsa-miR-26a-5p, hsa-miR-26b-5p, hsa-miR-27a-3p, hsa-miR-27a-5p, hsa-miR-27b-3p, hsa-miR-28-3p, hsa-miR-28-5p, hsa-miR-2861, hsa-miR-296-3p, hsa-miR-297, hsa-miR-298, hsa-miR-299-5p, hsa-miR-29a-3p,
hsa-miR-29a-5p, hsa-miR-29b-1-5p, hsa-miR-29b-3p, hsa-miR-29c-3p, hsa-miR-300, hsa-miR-301a-3p, hsa-miR-301a-5p, hsa-miR-301b-3p, hsa-miR-301b-5p, hsa-miR-302a-3p, hsa-miR-302a-5p, hsa-miR-302b-3p, hsa-miR-302c-3p, hsa-miR-302d-3p, hsa-miR-302e, hsa-miR-302f, hsa-miR-3065-3p, hsa-miR-3065-5p, hsa-miR-30a-3p, hsa-miR-30a-5p, hsa-miR-30b-3p, hsa-miR-30b-5p, hsa-miR-30c-1-3p, hsa-miR-30c-2-3p, hsa-miR-30c-5p,
hsa-miR-30d-3p, hsa-miR-30d-5p, hsa-miR-30e-3p, hsa-miR-30e-5p, hsa-miR-31-5p, hsa-miR-3116, hsa-miR-3117-3p, hsa-miR-3119, hsa-miR-3120-3p, hsa-miR-3121-5p, hsa-miR-3122, hsa-miR-3123, hsa-miR-3124-3p, hsa-miR-3125, hsa-miR-3126-5p, hsa-miR-3127-5p, hsa-miR-3130-5p, hsa-miR-3133, hsa-miR-3134, hsa-miR-3135a, hsa-miR-3135b, hsa-miR-3139, hsa-miR-3140-3p, hsa-miR-3140-5p, hsa-miR-3143,
hsa-miR-3144-3p, hsa-miR-3145-5p, hsa-miR-3147, hsa-miR-3148, hsa-miR-3150a-3p, hsa-miR-3150b-3p, hsa-miR-3151-3p, hsa-miR-3153, hsa-miR-3155a, hsa-miR-3155b, hsa-miR-3157-3p, hsa-miR-3157-5p, hsa-miR-3159, hsa-miR-3160-3p, hsa-miR-3160-5p, hsa-miR-3162-3p, hsa-miR-3165, hsa-miR-3169, hsa-miR-3170, hsa-miR-3173-3p, hsa-miR-3175, hsa-miR-3177-5p, hsa-miR-3179, hsa-miR-3180, hsa-miR-3180-3p,
hsa-miR-3183, hsa-miR-3184-5p, hsa-miR-3187-5p, hsa-miR-3188, hsa-miR-3189-5p, hsa-miR-3190-3p, hsa-miR-3190-5p, hsa-miR-3191-5p, hsa-miR-3192-3p, hsa-miR-3192-5p, hsa-miR-3194-3p, hsa-miR-3194-5p, hsa-miR-3196, hsa-miR-32-3p, hsa-miR-32-5p, hsa-miR-3201, hsa-miR-3202, hsa-miR-320a-3p, hsa-miR-320b, hsa-miR-320c, hsa-miR-323a-3p, hsa-miR-323a-5p, hsa-miR-323b-3p, hsa-miR-323b-5p, hsa-miR-324-3p,
hsa-miR-324-5p, hsa-miR-326, hsa-miR-328-5p, hsa-miR-329-3p, hsa-miR-329-5p, hsa-miR-330-3p, hsa-miR-330-5p, hsa-miR-331-3p, hsa-miR-331-5p, hsa-miR-335-5p, hsa-miR-338-3p, hsa-miR-33a-3p, hsa-miR-33a-5p, hsa-miR-33b-5p, hsa-miR-340-5p, hsa-miR-342-5p, hsa-miR-345-3p, hsa-miR-345-5p, hsa-miR-346, hsa-miR-34a-3p, hsa-miR-34a-5p, hsa-miR-34b-3p, hsa-miR-34b-5p, hsa-miR-34c-3p, hsa-miR-34c-5p,
hsa-miR-3529-3p, hsa-miR-3605-5p, hsa-miR-3606-3p, hsa-miR-3606-5p, hsa-miR-3609, hsa-miR-361-3p, hsa-miR-361-5p, hsa-miR-3613-3p, hsa-miR-3614-3p, hsa-miR-3616-3p, hsa-miR-3616-5p, hsa-miR-3617-5p, hsa-miR-362-3p, hsa-miR-3620-5p, hsa-miR-3622a-3p, hsa-miR-3622b-3p, hsa-miR-3622b-5p, hsa-miR-363-3p, hsa-miR-3648, hsa-miR-3649, hsa-miR-3650, hsa-miR-3652, hsa-miR-3658, hsa-miR-3659, hsa-miR-365a-3p,
hsa-miR-365b-3p, hsa-miR-3662, hsa-miR-3663-3p, hsa-miR-3663-5p, hsa-miR-3665, hsa-miR-3666, hsa-miR-3667-3p, hsa-miR-3668, hsa-miR-367-3p, hsa-miR-3671, hsa-miR-3672, hsa-miR-3674, hsa-miR-3678-5p, hsa-miR-3679-3p, hsa-miR-3681-3p, hsa-miR-3682-5p, hsa-miR-3685, hsa-miR-3688-5p, hsa-miR-3689a-3p, hsa-miR-3689b-3p, hsa-miR-3689c, hsa-miR-3689d, hsa-miR-369-3p, hsa-miR-3690, hsa-miR-3692-5p,
hsa-miR-370-3p, hsa-miR-370-5p, hsa-miR-3714, hsa-miR-371a-3p, hsa-miR-371a-5p, hsa-miR-371b-3p, hsa-miR-371b-5p, hsa-miR-372-3p, hsa-miR-373-3p, hsa-miR-373-5p, hsa-miR-374a-3p, hsa-miR-374a-5p, hsa-miR-374b-5p, hsa-miR-375-3p, hsa-miR-376a-3p, hsa-miR-376a-5p, hsa-miR-376c-3p, hsa-miR-377-3p, hsa-miR-377-5p, hsa-miR-378a-3p, hsa-miR-378a-5p, hsa-miR-378b, hsa-miR-378c, hsa-miR-378d, hsa-miR-378e,
hsa-miR-378f, hsa-miR-378g, hsa-miR-378h, hsa-miR-378i, hsa-miR-378j, hsa-miR-380-5p, hsa-miR-382-3p, hsa-miR-382-5p, hsa-miR-383-3p, hsa-miR-383-5p, hsa-miR-384, hsa-miR-3907, hsa-miR-3910, hsa-miR-3913-5p, hsa-miR-3915, hsa-miR-3916, hsa-miR-3919, hsa-miR-3921, hsa-miR-3922-5p, hsa-miR-3924, hsa-miR-3925-5p, hsa-miR-3927-3p, hsa-miR-3927-5p, hsa-miR-3928-3p, hsa-miR-3929,
hsa-miR-3934-5p, hsa-miR-3936, hsa-miR-3937, hsa-miR-3938, hsa-miR-3940-5p, hsa-miR-3941, hsa-miR-3942-3p, hsa-miR-3972, hsa-miR-3973, hsa-miR-3975, hsa-miR-3976, hsa-miR-3978, hsa-miR-409-3p, hsa-miR-409-5p, hsa-miR-410-3p, hsa-miR-411-5p, hsa-miR-412-3p, hsa-miR-421, hsa-miR-422a, hsa-miR-423-3p, hsa-miR-423-5p, hsa-miR-424-5p, hsa-miR-425-5p, hsa-miR-4252, hsa-miR-4253,
hsa-miR-4254, hsa-miR-4255, hsa-miR-4257, hsa-miR-4260, hsa-miR-4261, hsa-miR-4265, hsa-miR-4267, hsa-miR-4268, hsa-miR-4270, hsa-miR-4271, hsa-miR-4272, hsa-miR-4273, hsa-miR-4275, hsa-miR-4276, hsa-miR-4277, hsa-miR-4279, hsa-miR-4281, hsa-miR-4282, hsa-miR-4284, hsa-miR-4286, hsa-miR-4287, hsa-miR-4288, hsa-miR-4289, hsa-miR-429, hsa-miR-4290,
hsa-miR-4291, hsa-miR-4292, hsa-miR-4294, hsa-miR-4295, hsa-miR-4296, hsa-miR-4297, hsa-miR-4300, hsa-miR-4301, hsa-miR-4306, hsa-miR-4308, hsa-miR-4310, hsa-miR-4311, hsa-miR-4314, hsa-miR-4315, hsa-miR-4316, hsa-miR-4317, hsa-miR-432-3p, hsa-miR-4322, hsa-miR-4324, hsa-miR-4325, hsa-miR-4326, hsa-miR-4328, hsa-miR-4329, hsa-miR-433-3p, hsa-miR-433-5p,
hsa-miR-4418, hsa-miR-4420, hsa-miR-4422, hsa-miR-4424, hsa-miR-4425, hsa-miR-4426, hsa-miR-4427, hsa-miR-4430, hsa-miR-4432, hsa-miR-4433a-3p, hsa-miR-4434, hsa-miR-4435, hsa-miR-4436a, hsa-miR-4436b-3p, hsa-miR-4438, hsa-miR-4441, hsa-miR-4450, hsa-miR-4452, hsa-miR-4455, hsa-miR-4458, hsa-miR-4464, hsa-miR-4465, hsa-miR-4467, hsa-miR-4468, hsa-miR-4469,
hsa-miR-4470, hsa-miR-4474-3p, hsa-miR-4477a, hsa-miR-4478, hsa-miR-448, hsa-miR-4480, hsa-miR-4482-5p, hsa-miR-4483, hsa-miR-4487, hsa-miR-4488, hsa-miR-4490, hsa-miR-4492, hsa-miR-4496, hsa-miR-4498, hsa-miR-449a, hsa-miR-449b-3p, hsa-miR-449c-5p, hsa-miR-4500, hsa-miR-4504, hsa-miR-4505, hsa-miR-4506, hsa-miR-4507, hsa-miR-450a-1-3p, hsa-miR-450a-2-3p, hsa-miR-4510,
hsa-miR-4514, hsa-miR-4516, hsa-miR-4517, hsa-miR-4519, hsa-miR-451a, hsa-miR-451b, hsa-miR-452-5p, hsa-miR-4524a-5p, hsa-miR-4524b-5p, hsa-miR-4525, hsa-miR-4527, hsa-miR-4531, hsa-miR-4533, hsa-miR-4534, hsa-miR-4536-5p, hsa-miR-4537, hsa-miR-454-3p, hsa-miR-454-5p, hsa-miR-455-3p, hsa-miR-455-5p, hsa-miR-4632-3p, hsa-miR-4632-5p, hsa-miR-4633-3p, hsa-miR-4638-3p, hsa-miR-4638-5p,
hsa-miR-4639-3p, hsa-miR-4639-5p, hsa-miR-4643, hsa-miR-4644, hsa-miR-4645-5p, hsa-miR-4646-5p, hsa-miR-4647, hsa-miR-4648, hsa-miR-4649-3p, hsa-miR-4650-3p, hsa-miR-4650-5p, hsa-miR-4651, hsa-miR-4653-3p, hsa-miR-4653-5p, hsa-miR-4654, hsa-miR-4656, hsa-miR-4658, hsa-miR-4659a-3p, hsa-miR-4659b-3p, hsa-miR-466, hsa-miR-4660, hsa-miR-4662b, hsa-miR-4664-5p, hsa-miR-4665-5p, hsa-miR-4666a-3p,
hsa-miR-4666a-5p, hsa-miR-4666b, hsa-miR-4667-3p, hsa-miR-4668-5p, hsa-miR-4670-5p, hsa-miR-4672, hsa-miR-4673, hsa-miR-4675, hsa-miR-4677-3p, hsa-miR-4677-5p, hsa-miR-4678, hsa-miR-4679, hsa-miR-4680-3p, hsa-miR-4680-5p, hsa-miR-4681, hsa-miR-4682, hsa-miR-4685-3p, hsa-miR-4686, hsa-miR-4688, hsa-miR-4689, hsa-miR-4690-3p, hsa-miR-4691-3p, hsa-miR-4691-5p, hsa-miR-4692, hsa-miR-4694-3p,
hsa-miR-4695-3p, hsa-miR-4697-3p, hsa-miR-4697-5p, hsa-miR-4698, hsa-miR-4699-3p, hsa-miR-4700-3p, hsa-miR-4703-3p, hsa-miR-4704-3p, hsa-miR-4706, hsa-miR-4708-5p, hsa-miR-4709-3p, hsa-miR-4709-5p, hsa-miR-4710, hsa-miR-4713-5p, hsa-miR-4714-3p, hsa-miR-4715-5p, hsa-miR-4716-3p, hsa-miR-4717-3p, hsa-miR-4717-5p, hsa-miR-4718, hsa-miR-4719, hsa-miR-4720-3p, hsa-miR-4721, hsa-miR-4722-3p, hsa-miR-4722-5p,
hsa-miR-4723-3p, hsa-miR-4723-5p, hsa-miR-4724-5p, hsa-miR-4725-3p, hsa-miR-4725-5p, hsa-miR-4728-5p, hsa-miR-4731-3p, hsa-miR-4731-5p, hsa-miR-4732-5p, hsa-miR-4735-3p, hsa-miR-4736, hsa-miR-4741, hsa-miR-4742-3p, hsa-miR-4746-3p, hsa-miR-4747-5p, hsa-miR-4748, hsa-miR-4749-5p, hsa-miR-4753-3p, hsa-miR-4753-5p, hsa-miR-4755-3p, hsa-miR-4755-5p, hsa-miR-4756-3p, hsa-miR-4757-3p, hsa-miR-4758-3p, hsa-miR-4759,
hsa-miR-4761-3p, hsa-miR-4762-5p, hsa-miR-4763-3p, hsa-miR-4765, hsa-miR-4768-3p, hsa-miR-4769-5p, hsa-miR-4770, hsa-miR-4772-3p, hsa-miR-4773, hsa-miR-4774-3p, hsa-miR-4774-5p, hsa-miR-4778-3p, hsa-miR-4779, hsa-miR-4781-3p, hsa-miR-4782-5p, hsa-miR-4784, hsa-miR-4786-3p, hsa-miR-4786-5p, hsa-miR-4789-3p, hsa-miR-4789-5p, hsa-miR-4790-3p, hsa-miR-4790-5p, hsa-miR-4791, hsa-miR-4793-3p, hsa-miR-4793-5p,
hsa-miR-4795-3p, hsa-miR-4795-5p, hsa-miR-4796-3p, hsa-miR-4797-5p, hsa-miR-4799-5p, hsa-miR-4801, hsa-miR-4803, hsa-miR-4804-3p, hsa-miR-483-5p, hsa-miR-484, hsa-miR-485-3p, hsa-miR-485-5p, hsa-miR-486-3p, hsa-miR-486-5p, hsa-miR-487a-3p, hsa-miR-487b-3p, hsa-miR-490-3p, hsa-miR-490-5p, hsa-miR-491-3p, hsa-miR-491-5p, hsa-miR-492, hsa-miR-493-5p, hsa-miR-494-3p, hsa-miR-494-5p, hsa-miR-495-3p,
hsa-miR-496, hsa-miR-497-5p, hsa-miR-498-5p, hsa-miR-4999-5p, hsa-miR-499a-3p, hsa-miR-499a-5p, hsa-miR-499b-3p, hsa-miR-5000-3p, hsa-miR-5000-5p, hsa-miR-5001-5p, hsa-miR-5003-5p, hsa-miR-5006-3p, hsa-miR-5006-5p, hsa-miR-5007-5p, hsa-miR-5008-5p, hsa-miR-5009-3p, hsa-miR-500a-3p, hsa-miR-501-5p, hsa-miR-5010-3p, hsa-miR-5010-5p, hsa-miR-5011-5p, hsa-miR-503-5p, hsa-miR-504-3p, hsa-miR-504-5p, hsa-miR-505-3p,
hsa-miR-505-5p, hsa-miR-506-3p, hsa-miR-506-5p, hsa-miR-5087, hsa-miR-5088-3p, hsa-miR-5089-3p, hsa-miR-5089-5p, hsa-miR-509-3-5p, hsa-miR-509-5p, hsa-miR-512-5p, hsa-miR-513a-3p, hsa-miR-513a-5p, hsa-miR-513b-3p, hsa-miR-513b-5p, hsa-miR-513c-3p, hsa-miR-513c-5p, hsa-miR-514a-5p, hsa-miR-514b-5p, hsa-miR-515-3p, hsa-miR-516a-5p, hsa-miR-516b-5p, hsa-miR-5187-3p, hsa-miR-5189-5p, hsa-miR-518c-3p, hsa-miR-518c-5p,
hsa-miR-518d-5p, hsa-miR-518e-5p, hsa-miR-518f-5p, hsa-miR-5190, hsa-miR-5193, hsa-miR-5194, hsa-miR-5196-3p, hsa-miR-5196-5p, hsa-miR-5197-3p, hsa-miR-5197-5p, hsa-miR-519a-3p, hsa-miR-519a-5p, hsa-miR-519b-3p, hsa-miR-519b-5p, hsa-miR-519c-3p, hsa-miR-519c-5p, hsa-miR-519d-3p, hsa-miR-519e-3p, hsa-miR-520a-3p, hsa-miR-520a-5p, hsa-miR-520b-3p, hsa-miR-520c-3p, hsa-miR-520c-5p, hsa-miR-520d-3p, hsa-miR-520d-5p,
hsa-miR-520e-3p, hsa-miR-520f-5p, hsa-miR-520g-3p, hsa-miR-520g-5p, hsa-miR-520h, hsa-miR-522-3p, hsa-miR-522-5p, hsa-miR-523-5p, hsa-miR-524-5p, hsa-miR-525-5p, hsa-miR-526a-5p, hsa-miR-526b-3p, hsa-miR-532-3p, hsa-miR-539-3p, hsa-miR-539-5p, hsa-miR-541-3p, hsa-miR-541-5p, hsa-miR-542-3p, hsa-miR-542-5p, hsa-miR-543, hsa-miR-544a, hsa-miR-544b, hsa-miR-545-3p, hsa-miR-548a-5p, hsa-miR-548aa,
hsa-miR-548ab, hsa-miR-548ac, hsa-miR-548ad-5p, hsa-miR-548ae-3p, hsa-miR-548ae-5p, hsa-miR-548ah-3p, hsa-miR-548ah-5p, hsa-miR-548aj-3p, hsa-miR-548ak, hsa-miR-548am-3p, hsa-miR-548am-5p, hsa-miR-548an, hsa-miR-548ap-3p, hsa-miR-548ap-5p, hsa-miR-548aq-3p, hsa-miR-548aq-5p, hsa-miR-548ar-5p, hsa-miR-548as-3p, hsa-miR-548as-5p, hsa-miR-548at-3p, hsa-miR-548au-3p, hsa-miR-548au-5p, hsa-miR-548av-3p, hsa-miR-548av-5p, hsa-miR-548ay-3p,
hsa-miR-548ay-5p, hsa-miR-548b-3p, hsa-miR-548b-5p, hsa-miR-548bb-3p, hsa-miR-548bb-5p, hsa-miR-548c-3p, hsa-miR-548c-5p, hsa-miR-548d-3p, hsa-miR-548d-5p, hsa-miR-548e-3p, hsa-miR-548e-5p, hsa-miR-548h-3p, hsa-miR-548h-5p, hsa-miR-548i, hsa-miR-548j-3p, hsa-miR-548j-5p, hsa-miR-548k, hsa-miR-548l, hsa-miR-548m, hsa-miR-548o-5p, hsa-miR-548t-3p, hsa-miR-548u, hsa-miR-548w, hsa-miR-548x-3p, hsa-miR-548y,
hsa-miR-548z, hsa-miR-550a-3p, hsa-miR-552-3p, hsa-miR-552-5p, hsa-miR-556-5p, hsa-miR-5571-5p, hsa-miR-5572, hsa-miR-558, hsa-miR-5580-3p, hsa-miR-5581-5p, hsa-miR-5582-3p, hsa-miR-5582-5p, hsa-miR-5584-5p, hsa-miR-5585-3p, hsa-miR-5586-3p, hsa-miR-5587-3p, hsa-miR-5587-5p, hsa-miR-5589-5p, hsa-miR-559, hsa-miR-5590-3p, hsa-miR-5591-3p, hsa-miR-5591-5p, hsa-miR-561-3p, hsa-miR-563, hsa-miR-564,
hsa-miR-567, hsa-miR-5681a, hsa-miR-5681b, hsa-miR-5683, hsa-miR-5685, hsa-miR-569, hsa-miR-5692b, hsa-miR-5692c, hsa-miR-5693, hsa-miR-5697, hsa-miR-5698, hsa-miR-5699-5p, hsa-miR-570-3p, hsa-miR-5701, hsa-miR-5702, hsa-miR-5703, hsa-miR-5704, hsa-miR-5706, hsa-miR-572, hsa-miR-573, hsa-miR-574-3p, hsa-miR-574-5p, hsa-miR-576-3p, hsa-miR-576-5p, hsa-miR-578,
hsa-miR-5787, hsa-miR-579-3p, hsa-miR-581, hsa-miR-582-3p, hsa-miR-582-5p, hsa-miR-583, hsa-miR-584-5p, hsa-miR-585-3p, hsa-miR-586, hsa-miR-589-3p, hsa-miR-590-3p, hsa-miR-590-5p, hsa-miR-592, hsa-miR-593-3p, hsa-miR-593-5p, hsa-miR-595, hsa-miR-599, hsa-miR-603, hsa-miR-605-5p, hsa-miR-6069, hsa-miR-607, hsa-miR-6072, hsa-miR-6073, hsa-miR-6074, hsa-miR-6077,
hsa-miR-6079, hsa-miR-608, hsa-miR-6081, hsa-miR-6083, hsa-miR-6085, hsa-miR-6086, hsa-miR-6088, hsa-miR-6089, hsa-miR-6090, hsa-miR-612, hsa-miR-6124, hsa-miR-6127, hsa-miR-6129, hsa-miR-613, hsa-miR-6130, hsa-miR-6133, hsa-miR-6134, hsa-miR-615-3p, hsa-miR-615-5p, hsa-miR-616-5p, hsa-miR-6165, hsa-miR-618, hsa-miR-619-3p, hsa-miR-619-5p, hsa-miR-621,
hsa-miR-622, hsa-miR-623, hsa-miR-624-3p, hsa-miR-624-5p, hsa-miR-625-3p, hsa-miR-625-5p, hsa-miR-632, hsa-miR-637, hsa-miR-638, hsa-miR-639, hsa-miR-641, hsa-miR-642a-3p, hsa-miR-642a-5p, hsa-miR-642b-3p, hsa-miR-642b-5p, hsa-miR-645, hsa-miR-646, hsa-miR-6499-3p, hsa-miR-6500-3p, hsa-miR-6500-5p, hsa-miR-6501-3p, hsa-miR-6503-3p, hsa-miR-6503-5p, hsa-miR-6506-5p, hsa-miR-6507-3p,
hsa-miR-6507-5p, hsa-miR-6508-3p, hsa-miR-651-3p, hsa-miR-651-5p, hsa-miR-6511a-5p, hsa-miR-6512-3p, hsa-miR-6512-5p, hsa-miR-6513-5p, hsa-miR-6514-3p, hsa-miR-6516-3p, hsa-miR-652-5p, hsa-miR-653-3p, hsa-miR-654-3p, hsa-miR-654-5p, hsa-miR-655-5p, hsa-miR-656-3p, hsa-miR-657, hsa-miR-658, hsa-miR-660-3p, hsa-miR-661, hsa-miR-663a, hsa-miR-665, hsa-miR-668-3p, hsa-miR-670-3p, hsa-miR-671-5p,
hsa-miR-6715a-3p, hsa-miR-6716-5p, hsa-miR-6718-5p, hsa-miR-6720-5p, hsa-miR-6721-5p, hsa-miR-6722-3p, hsa-miR-6726-5p, hsa-miR-6727-3p, hsa-miR-6728-3p, hsa-miR-6730-3p, hsa-miR-6731-5p, hsa-miR-6732-5p, hsa-miR-6733-5p, hsa-miR-6734-3p, hsa-miR-6734-5p, hsa-miR-6735-3p, hsa-miR-6735-5p, hsa-miR-6736-3p, hsa-miR-6737-5p, hsa-miR-6738-5p, hsa-miR-6739-3p, hsa-miR-6739-5p, hsa-miR-6740-5p, hsa-miR-6741-3p, hsa-miR-6742-3p,
hsa-miR-6743-5p, hsa-miR-6747-3p, hsa-miR-6747-5p, hsa-miR-6748-3p, hsa-miR-6749-3p, hsa-miR-6749-5p, hsa-miR-675-5p, hsa-miR-6751-5p, hsa-miR-6752-3p, hsa-miR-6752-5p, hsa-miR-6753-3p, hsa-miR-6753-5p, hsa-miR-6754-3p, hsa-miR-6754-5p, hsa-miR-6756-5p, hsa-miR-6757-3p, hsa-miR-6757-5p, hsa-miR-6758-5p, hsa-miR-6759-5p, hsa-miR-676-5p, hsa-miR-6760-5p, hsa-miR-6761-5p, hsa-miR-6763-5p, hsa-miR-6764-3p, hsa-miR-6765-3p,
hsa-miR-6765-5p, hsa-miR-6766-5p, hsa-miR-6768-3p, hsa-miR-6768-5p, hsa-miR-6769b-3p, hsa-miR-6770-3p, hsa-miR-6773-3p, hsa-miR-6777-3p, hsa-miR-6778-5p, hsa-miR-6779-5p, hsa-miR-6780a-3p, hsa-miR-6780a-5p, hsa-miR-6780b-5p, hsa-miR-6783-3p, hsa-miR-6783-5p, hsa-miR-6785-3p, hsa-miR-6785-5p, hsa-miR-6786-3p, hsa-miR-6786-5p, hsa-miR-6787-3p, hsa-miR-6787-5p, hsa-miR-6788-5p, hsa-miR-6789-3p, hsa-miR-6789-5p, hsa-miR-6790-5p,
hsa-miR-6791-3p, hsa-miR-6791-5p, hsa-miR-6792-3p, hsa-miR-6794-5p, hsa-miR-6795-3p, hsa-miR-6795-5p, hsa-miR-6796-5p, hsa-miR-6797-5p, hsa-miR-6798-5p, hsa-miR-6799-5p, hsa-miR-6801-5p, hsa-miR-6802-5p, hsa-miR-6803-3p, hsa-miR-6803-5p, hsa-miR-6804-3p, hsa-miR-6805-5p, hsa-miR-6807-3p, hsa-miR-6807-5p, hsa-miR-6808-3p, hsa-miR-6808-5p, hsa-miR-6809-3p, hsa-miR-6810-5p, hsa-miR-6811-3p, hsa-miR-6812-5p, hsa-miR-6813-5p,
hsa-miR-6815-5p, hsa-miR-6816-5p, hsa-miR-6817-3p, hsa-miR-6818-5p, hsa-miR-6819-5p, hsa-miR-6824-3p, hsa-miR-6825-5p, hsa-miR-6826-3p, hsa-miR-6826-5p, hsa-miR-6827-5p, hsa-miR-6828-3p, hsa-miR-6828-5p, hsa-miR-6829-3p, hsa-miR-6829-5p, hsa-miR-6830-5p, hsa-miR-6831-5p, hsa-miR-6832-3p, hsa-miR-6832-5p, hsa-miR-6833-5p, hsa-miR-6834-5p, hsa-miR-6835-3p, hsa-miR-6835-5p, hsa-miR-6838-5p, hsa-miR-6839-5p, hsa-miR-6840-3p,
hsa-miR-6841-5p, hsa-miR-6842-3p, hsa-miR-6842-5p, hsa-miR-6843-3p, hsa-miR-6844, hsa-miR-6845-3p, hsa-miR-6846-3p, hsa-miR-6847-5p, hsa-miR-6848-3p, hsa-miR-6849-3p, hsa-miR-6850-3p, hsa-miR-6851-5p, hsa-miR-6852-5p, hsa-miR-6853-5p, hsa-miR-6854-5p, hsa-miR-6855-5p, hsa-miR-6856-5p, hsa-miR-6857-5p, hsa-miR-6858-3p, hsa-miR-6858-5p, hsa-miR-6859-3p, hsa-miR-6859-5p, hsa-miR-6860, hsa-miR-6862-5p, hsa-miR-6864-3p,
hsa-miR-6865-5p, hsa-miR-6866-3p, hsa-miR-6866-5p, hsa-miR-6867-3p, hsa-miR-6867-5p, hsa-miR-6868-3p, hsa-miR-6869-5p, hsa-miR-6870-5p, hsa-miR-6871-3p, hsa-miR-6873-3p, hsa-miR-6873-5p, hsa-miR-6874-3p, hsa-miR-6874-5p, hsa-miR-6875-5p, hsa-miR-6879-5p, hsa-miR-6880-5p, hsa-miR-6881-3p, hsa-miR-6882-3p, hsa-miR-6882-5p, hsa-miR-6883-3p, hsa-miR-6883-5p, hsa-miR-6884-3p, hsa-miR-6884-5p, hsa-miR-6885-3p, hsa-miR-6885-5p,
hsa-miR-6886-3p, hsa-miR-6887-3p, hsa-miR-6887-5p, hsa-miR-6888-5p, hsa-miR-6889-3p, hsa-miR-6891-3p, hsa-miR-6891-5p, hsa-miR-6893-3p, hsa-miR-6893-5p, hsa-miR-6894-5p, hsa-miR-7-1-3p, hsa-miR-7-5p, hsa-miR-708-3p, hsa-miR-708-5p, hsa-miR-7107-3p, hsa-miR-7107-5p, hsa-miR-7108-5p, hsa-miR-7109-3p, hsa-miR-7109-5p, hsa-miR-711, hsa-miR-7110-3p, hsa-miR-7110-5p, hsa-miR-7111-3p, hsa-miR-7111-5p, hsa-miR-7112-3p,
hsa-miR-7113-3p, hsa-miR-7114-5p, hsa-miR-7150, hsa-miR-7151-3p, hsa-miR-7155-5p, hsa-miR-7156-5p, hsa-miR-7157-5p, hsa-miR-7159-5p, hsa-miR-7161-5p, hsa-miR-7162-3p, hsa-miR-718, hsa-miR-744-3p, hsa-miR-744-5p, hsa-miR-758-5p, hsa-miR-760, hsa-miR-762, hsa-miR-766-3p, hsa-miR-767-3p, hsa-miR-769-3p, hsa-miR-769-5p, hsa-miR-7703, hsa-miR-7704, hsa-miR-7706, hsa-miR-7843-5p, hsa-miR-7845-5p,
hsa-miR-7846-3p, hsa-miR-7849-3p, hsa-miR-7851-3p, hsa-miR-7853-5p, hsa-miR-7854-3p, hsa-miR-7856-5p, hsa-miR-7973, hsa-miR-7974, hsa-miR-7977, hsa-miR-8054, hsa-miR-8062, hsa-miR-8063, hsa-miR-8064, hsa-miR-8066, hsa-miR-8068, hsa-miR-8069, hsa-miR-8071, hsa-miR-8073, hsa-miR-8074, hsa-miR-8077, hsa-miR-8078, hsa-miR-8080, hsa-miR-8082, hsa-miR-8083, hsa-miR-8085,
hsa-miR-8485, hsa-miR-873-3p, hsa-miR-873-5p, hsa-miR-875-3p, hsa-miR-875-5p, hsa-miR-876-3p, hsa-miR-877-3p, hsa-miR-877-5p, hsa-miR-885-5p, hsa-miR-887-5p, hsa-miR-888-3p, hsa-miR-888-5p, hsa-miR-889-3p, hsa-miR-889-5p, hsa-miR-891a-3p, hsa-miR-891b, hsa-miR-892b, hsa-miR-892c-5p, hsa-miR-9-3p, hsa-miR-9-5p, hsa-miR-920, hsa-miR-922, hsa-miR-924, hsa-miR-92a-1-5p, hsa-miR-92a-2-5p,
hsa-miR-92a-3p, hsa-miR-92b-3p, hsa-miR-92b-5p, hsa-miR-93-3p, hsa-miR-93-5p, hsa-miR-937-5p, hsa-miR-938, hsa-miR-939-3p, hsa-miR-939-5p, hsa-miR-940, hsa-miR-942-5p, hsa-miR-944, hsa-miR-95-3p, hsa-miR-9500, hsa-miR-96-3p, hsa-miR-96-5p, hsa-miR-98-3p, hsa-miR-98-5p, hsa-miR-99a-5p, hsa-miR-99b-3p
